Disease: Glutaric aciduria
Species: Homo sapiens
Database: DisGeNET, all sources
UMLS: C0268594
Class: Disease or Syndrome

Score 0.1 to 0.3 (8):
GCDH, SUGCT, ETFA, ETFB, ETFDH, HMGCL, DNAJC19, D2HGDH
